NDUFB9
Homo sapiens, Harmonizome dataset Pathway Commons Protein-Protein Interactions

NADH dehydrogenase (ubiquinone) 1 beta subcomplex, 9, 22kDa.  (NCBI Entrez Gene Database, 4715)

Link: http://www.ncbi.nlm.nih.gov/gene/4715
Set type: interacting protein
Association: protein-protein associations from low-throughput or high-throughput protein-protein interaction data
Measurement: association by data aggregation

Genes (108):
ABCC1, ABCC2, ALDOC, ATP5F1B, ATP5F1C, ATP5MF, ATP5PB, ATP5PO, BASP1, CA4, CD59, CLTC, CNP, CNTN1, COX5A, COX5B, COX6A1, COX6B1, COX6C, COXFA4, CYC1, DIRAS2, DPYSL2, ELP1, EPB41L3,
FBN2, FEZ1, GDF9, GFAP, GNAO1, GNAZ, GNB1, GNB2, GPM6A, HAP1, HSPA1L, HTT, ILF3, IMMT, LAMTOR3, LANCL1, MAGEA11, MEF2A, MPV17, MRPS28, MSLN, NDUFA10, NDUFA11, NDUFA12, NDUFA13,
NDUFA2, NDUFA5, NDUFA6, NDUFA7, NDUFA8, NDUFA9, NDUFB10, NDUFB11, NDUFB3, NDUFB5, NDUFB7, NDUFB8, NDUFC2, NDUFS1, NDUFS2, NDUFS3, NDUFS4, NDUFS5, NDUFS6, NDUFS7, NDUFS8, NDUFV1, NDUFV2, NDUFV3, NEGR1,
NPTN, NTM, OPCML, PLP1, PRNP, RAC1, RBBP6, SDHB, SEPTIN7, SH3GL3, SIRPA, SLC25A12, SLC6A1, SNAP25, STX1A, STX1B, STX4, STXBP1, SYNE2, SYP, SYT2, THY1, TPP1, UBC, UBE2E1,
UQCRC1, UQCRC2, UQCRH, VDAC1, VDAC2, VDAC3, XRN1, YWHAG
